TG(18:1(9Z)/20:3n6/18:4(6Z,9Z,12Z,15Z))
Homo sapiens, Harmonizome dataset HMDB Metabolites of Enzymes

Link: http://www.hmdb.ca/metabolites/HMDB50075
Set type: metabolite
Association: protein-metabolite associations by manual literature curation
Measurement: association by literature curation

Genes (34):
- APOA1 (apolipoprotein A1)
- APOA4 (apolipoprotein A4)
- APOA5 (apolipoprotein A5)
- APOB (apolipoprotein B)
- APOC3 (apolipoprotein C3)
- APOE (apolipoprotein E)
- CD36 (CD36 molecule (CD36 blood group))
- CEL (carboxyl ester lipase)
- CES1 (carboxylesterase 1)
- CETP (cholesteryl ester transfer protein)
- CPT1A (carnitine palmitoyltransferase 1A)
- CPT1B (carnitine palmitoyltransferase 1B)
- CPT2 (carnitine palmitoyltransferase 2)
- DGAT1 (diacylglycerol O-acyltransferase 1)
- DGAT2 (diacylglycerol O-acyltransferase 2)
- LIPA (lipase A, lysosomal acid type)
- LIPC (lipase C, hepatic type)
- LIPE (lipase E, hormone sensitive type)
- LIPF (lipase F, gastric type)
- LIPG (lipase G, endothelial type)
- LPL (lipoprotein lipase)
- MGLL (monoglyceride lipase)
- MOGAT1 (monoacylglycerol O-acyltransferase 1)
- MOGAT2 (monoacylglycerol O-acyltransferase 2)
- MOGAT3 (monoacylglycerol O-acyltransferase 3)
- MTTP (microsomal triglyceride transfer protein)
- P4HB (prolyl 4-hydroxylase subunit beta)
- PLB1 (phospholipase B1)
- PNLIP (pancreatic lipase)
- PNLIPRP1 (pancreatic lipase related protein 1)
- PNLIPRP2 (pancreatic lipase related protein 2 (gene/pseudogene))
- PNPLA3 (patatin like domain 3, 1-acylglycerol-3-phosphate O-acyltransferase)
- PNPLA4 (patatin like domain 4, phospholipase and triacylglycerol lipase)
- SLC27A1 (solute carrier family 27 member 1)
